Organism: Xenopus tropicalis
Source: Alliance of Genome Resources disease annotations
Evidence codes: IEA electronic annotation

Associated genes (1):
- galnt2 (polypeptide N-acetylgalactosaminyltransferase 2): implicated via orthology, IEA based on GALNT2 (Hsa)

Disease: congenital disorder of glycosylation type IIt
A congenital disorder of glycosylation type II that is characterized by global developmental delay, poor overall growth, severely impaired intellectual development with absent language, and behavioral abnormalities and that has material basis in homozygous mutation in the GALNT2 gene on chromosome 1q41.
Identifier: DOID:0051049
Synonyms: CDG2T; CDG IIt; CDGIIt
Parent terms: is a congenital disorder of glycosylation type II; is a autosomal recessive disease
